Curated Gene Ontology annotations of one organism
Evidence codes: ISS sequence or structural similarity

cytochrome-c oxidase activity (molecular function, GO:0004129)
- COII (Cytochrome c oxidase subunit 2): enables, ISS
- COI (Cytochrome c oxidase subunit 1): enables, ISS

mitochondrial inner membrane (cellular component, GO:0005743)
- COII: located in, ISS
- COI: located in, ISS

Organism: Choristoneura pinus
